TG(18:2(9Z,12Z)/20:5(5Z,8Z,11Z,14Z,17Z)/20:3n6)
Homo sapiens, Harmonizome dataset HMDB Metabolites of Enzymes

Link: http://www.hmdb.ca/metabolites/HMDB52789
Set type: metabolite
Association: protein-metabolite associations by manual literature curation
Measurement: association by literature curation

Genes (34):
PNLIP PNLIPRP1 APOE DGAT1 PLB1 LIPE APOA5 LIPF LIPC CES1 LIPG PNPLA4 DGAT2 CETP MOGAT3 CPT2 CPT1A CPT1B APOA1 PNPLA3 APOC3 MOGAT2 APOB SLC27A1 PNLIPRP2
LIPA MGLL LPL MTTP APOA4 CEL CD36 MOGAT1 P4HB
